Organism: Homo sapiens
Source: ChEA3 tissue library, heart
Content: genes co-expressed with the factor in samples of this tissue

Co-expressed genes (300):
LARS1, NUP160, TTC17, CHD8, TCF20, HAUS6, NUP205, ZBTB24, BAZ1B, ZSCAN12, PHF20, S100PBP, TNKS, NUP153, TLK2, WDR19, ZFYVE9, WDR75, NUP50, PAXIP1, ZNF623, SMARCAD1, DDX52, MEX3C, ANGEL2,
XRN2, AGO1, ZRANB3, ZNF195, NUP155, U2SURP, ARID2, PWWP2A, BAG4, SRPK1, SELENOI, TOPBP1, TTF2, SLC35B4, SLX4IP, MED1, GON4L, PIK3C3, ZNF551, ICE1, ZSCAN25, RBM12, SYNRG, ZKSCAN5, ZMYM4,
DDX55, CKAP5, ZBED4, WAPL, ZFP82, PRR14L, HPS4, TCF12, ARHGAP32, MCM8, CDK13, UTP20, ZNF146, WDR43, ZNF207, KIAA0753, SACM1L, PPP4R3A, MSH6, SIN3A, TP53BP1, POGK, ZIK1, TPP2, IPO5,
SLC37A3, IPO9, ZNF318, XRCC5, NDC1, VHL, CHD6, FUBP1, SMC3, RAD54L2, THRAP3, ZNF669, MSL2, FLVCR1, MBTD1, CRKL, SECISBP2, TAF2, ZNF737, CCDC138, NUP98, ZFP62, MED17, DENND11, USP7,
GSTCD, SP1, GXYLT1, UBR5, PDCD11, THOC1, NCBP1, ZNF286A, SUDS3, SMC6, SUV39H2, NFYA, EML4, RRP1B, DHX8, REST, SETD2, GTF3C3, PMS1, ESCO1, POLR2D, CLCN5, ZNF426, SMAD2, UBXN7,
RMP64, LRP6, SENP5, UMPS, ZNF740, CPSF6, RBM26, FANCD2, IARS1, PPAT, ZNF616, MTF2, DDX18, DNAJC16, POLR1B, DNA2, MIS12, HTT, CTCF, ZMYND8, ICE2, ZNF134, RFWD3, ZNF708, MAGI3,
VEZT, GTF2H3, GEN1, MTOR, ZGRF1, C1GALT1, ZBTB34, POLE, RNGTT, MAP3K4, CEP89, ZNF138, MCM9, ZNF681, TTI1, ZW10, CCDC77, GEMIN5, ATMIN, PAN3, ZNF587, NUP58, ZNF621, ZNF43, AASDH,
DDX31, INTS2, WDR20, POLD3, PUM1, ANAPC1, JADE3, ZNF202, HLCS, ZNF606, AHCTF1, RBBP5, TAF1B, MASTL, APAF1, CECR2, CCDC150, ZNF268, MED12, RBBP8, YEATS2, ZNF7, E2F5, MSH3, CSPP1,
TNKS2, LGR4, SGPL1, MIER3, PELI2, ZNF107, CCNT2, DROSHA, ZNF473, ZNF92, PALS2, TPR, TFAM, DHX40, ZNF3, TOPORS, ZNF317, MAPK8, KDM1A, LIN54, CHEK1, HEATR6, ZNF451, ZNF124, CHD2,
CHD1L, STIL, PTPN14, NCBP3, KMT5B, NSD3, OTUD3, ANKRD17, LPIN2, MIS18BP1, CPAP, CSE1L, PPM1H, CFAP263, GMPS, ZNF28, SNX5, ZNF101, HNRNPR, CYFIP1, MPHOSPH9, ZNF721, TMED8, ACACA, SKIL,
NIPBL, THAP12, AIRIM, SEC24B, ZNF35, ZNF614, TBC1D5, RAD54B, ATP6V0A2, EXOSC2, SETDB1, BRIP1, ZNF329, PSTPIP2, PKP4, CELF1, NVL, BTBD7, DHX57, RPGRIP1L, SLC30A6, CSTF1, ZNF627, HELLS, AP3B1,
NOL8, PDZD8, SDAD1, IREB2, BAG5, LDAH, BRD8, SMYD4, QSER1, ZNF714, GREB1L, CAPRIN1, ZBTB33, DMTF1, ZNF510, SFPQ, PPWD1, ARID4B, DICER1, STRBP, SF3B1, ENAH, DCLRE1C, URB2, CAMSAP1

Transcription factor: ZSCAN29 (zinc finger and SCAN domain containing 29)
